Relations of Homo sapiens CD37 in curated interaction databases, through Pathway Commons

CD37 interacts with AGTR1 (IntAct/BioGRID) [PMID 28298427]; CCDC81 (IntAct) [PMID 21930792]; CD53 (IntAct/BioGRID) [PMID 32296183]; EMP1 (IntAct/BioGRID) [PMID 32296183]; GJB1 (IntAct/BioGRID) [PMID 32296183]; HNRNPH1 (BioGRID) [PMID 26760575]; KARS1 (IntAct) [PMID 22624718]; LHFPL5 (IntAct/BioGRID) [PMID 32296183]; LRRC3B (IntAct/BioGRID) [PMID 32296183]; LYN (IntAct) [PMID 22624718]; PIK3CD (IntAct) [PMID 22624718]; PIK3CG (IntAct) [PMID 22624718]; PTPN6 (IntAct) [PMID 22624718]; RIGI (BioGRID) [PMID 32513696]; SCIMP (IntAct) [PMID 21930792]; SYK (IntAct) [PMID 22624718].